Organism: Homo sapiens
Source: DoRothEA, low-confidence levels D and E
Confidence scale: A (highest, curated) to E (lowest, predicted from motifs or co-expression)

Confidence D, negative mode of regulation (3):
CD68, GAS2, TLR3

Confidence D, positive mode of regulation (11):
- CYBB (cytochrome b-245 beta chain)
- NCF2 (neutrophil cytosolic factor 2)
- IL12A (interleukin 12A)
- CFLAR (CASP8 and FADD like apoptosis regulator)
- IL1B (interleukin 1 beta)
- NF1 (neurofibromin 1)
- IGF1 (insulin like growth factor 1)
- DAB2 (DAB adaptor protein 2)
- TLR4 (toll like receptor 4)
- CIITA (class II major histocompatibility complex transactivator)
- IL10 (interleukin 10)

Transcription factor: IRF8 (interferon regulatory factor 8)
